glucose tolerance test
Homo sapiens, Harmonizome dataset GAD Gene-Disease Associations

A test to determine the ability of an individual to maintain homeostatis of blood glucose. It includes measuring blood glucose levels in a fasting state, and at prescribed intervals before and after oral glucose intake (75 or 100 g) or intravenous infusion (0.5 g/kg). (Experimental Factor Ontology, EFO_0004307)

Set type: disease
Association: gene-disease associations curated from genetic association studies
Measurement: genetic association by data aggregation from genome-wide association and other genetic association studies

Genes (13):
VPS13C, SLC2A2, GLIS3, GIPR, CRY2, MADD, SLC30A8, ADCY5, G6PC2, FADS1, GCKR, MTNR1B, TCF7L2
